Organism: Homo sapiens
Source: Probes & Drugs

Targets (5):
- MAPT (microtubule associated protein tau): biochemical pActivity 4.88
- SENP6 (SUMO specific peptidase 6): biochemical pActivity 5.0
- SENP7 (SUMO specific peptidase 7): biochemical pActivity 5.11
- SENP8 (SUMO peptidase family member, NEDD8 specific): biochemical pActivity 4.88
- SKA: biochemical pActivity 5.56

Compound: DIHYDROXANTHOHUMOL
